Organism: Homo sapiens
Source: Harmonizome dataset TISSUES Curated Tissue Protein Expression Evidence Scores
Set type: tissue
Association: protein-tissue associations by integrating evidence from manual literature curation
Measurement: association by literature curation

Genes (2165):
A1BG, AACS, AADAT, AAGAB, AAK1, AAMDC, AAMP, AANAT, AARS2, AARSD1, AASDH, AASDHPPT, ABAT, ABCA11P, ABCA2, ABCA3, ABCA4, ABCA5, ABCA8, ABCB1, ABCB6, ABCB8, ABCB9, ABCC1, ABCC4,
ABCC5, ABCC6, ABCC8, ABCD1, ABCD2, ABCD3, ABCF3, ABCG1, ABCG2, ABCG4, ABHD1, ABHD12, ABHD13, ABHD14A, ABHD16A, ABHD17A, ABHD17AP1, ABHD17B, ABHD3, ABHD5, ABHD6, ABHD8, ABI1, ABI2, ABL1,
ABL2, ABLIM2, ABLIM3, ABR, ABTB2, ABTB3, ACACA, ACAD10, ACAD8, ACADL, ACADM, ACADVL, ACAP1, ACAP2, ACAP3, ACAT1, ACAT2, ACBD3, ACBD4, ACBD7, ACE, ACE2, ACER3, ACHE, ACIN1,
ACLY, ACO2, ACOT11, ACOT13, ACOT2, ACOT4, ACOT7, ACOT8, ACOT9, ACOX1, ACP1, ACP2, ACP5, ACP6, ACSBG1, ACSF2, ACSF3, ACSL6, ACSM5, ACSS1, ACTB, ACTG1, ACTL6A, ACTL6B, ACTL7B,
ACTL8, ACTN1, ACTN2, ACTR10, ACTR1A, ACTR1B, ACTR3, ACTR3B, ACTR5, ACTR6, ACTR8, ACTRT3, ACVR1B, ACVR2A, ACVR2B, ACVRL1, ADA, ADA2, ADAD1, ADAD2, ADAM11, ADAM22, ADAM23, ADAM28, ADAMTS1,
ADAMTS13, ADAMTS16, ADAMTS18, ADAMTS3, ADAMTS4, ADAMTS5, ADAMTS6, ADAMTS9, ADAMTSL2, ADAMTSL3, ADAMTSL5, ADAR, ADARB1, ADARB2, ADAT1, ADCK5, ADCY1, ADCY2, ADCY3, ADCY6, ADCY8, ADCY9, ADCYAP1, ADCYAP1R1, ADD1,
ADD2, ADGRA1, ADGRA2, ADGRB1, ADGRB2, ADGRB3, ADGRD1, ADGRF3, ADGRF5, ADGRG1, ADGRL1, ADGRL2, ADGRL3, ADGRV1, ADH1A, ADH1B, ADH4, ADHFE1, ADI1, ADIPOR2, ADM, ADM2, ADNP, ADNP2, ADO,
ADORA1, ADORA2A, ADORA2B, ADORA3, ADPGK, ADPRH, ADRA1A, ADRA1B, ADRA1D, ADRA2C, ADRB2, ADRM1, ADSL, AEBP1, AEBP2, AFAP1, AFAP1L2, AFF2, AFF4, AFM, AFP, AFTPH, AGAP1, AGAP11, AGAP3,
AGBL4, AGFG2, AGL, AGO2, AGO4, AGPAT1, AGPAT3, AGPAT4, AGPAT5, AGRN, AGT, AGTPBP1, AGTR1, AGTRAP, AHCTF1, AHCYL1, AHCYL2, AHDC1, AHNAK2, AHRR, AHSA1, AHSA2P, AHSG, AIDA, AIF1,
AIF1L, AIFM1, AIFM2, AIFM3, AIM2, AIP, AIPL1, AJAP1, AK1, AK2, AK5, AK8, AK9, AKAP1, AKAP10, AKAP11, AKAP12, AKAP13, AKAP6, AKAP7, AKAP8, AKAP8L, AKAP9, AKIRIN2, AKNA,
AKNAD1, AKR1B1, AKR1C3, AKR7A2, AKT3, ALAD, ALB, ALCAM, ALDH18A1, ALDH1L1, ALDH2, ALDH4A1, ALDH5A1, ALDH6A1, ALDH7A1, ALDH9A1, ALDOA, ALDOC, ALG1, ALG10, ALG1L1P, ALG3, ALG6, ALK, ALKBH4,
ALKBH5, ALKBH8, ALLC, ALMS1, ALOX12B, ALOX15, ALOX5, ALOXE3, ALPK1, ALPK3, ALPL, ALX1, ALX3, ALX4, AMBRA1, AMER2, AMER3, AMH, AMIGO1, AMOT, AMOTL1, AMOTL2, AMPD2, AMPD3, AMPH,
AMT, AMY2B, AMZ1, AMZ2, ANAPC10, ANAPC11, ANAPC15, ANAPC2, ANAPC4, ANAPC5, ANGPT2, ANGPTL5, ANGPTL7, ANK1, ANK2, ANK3, ANKDD1A, ANKFY1, ANKH, ANKHD1, ANKIB1, ANKLE2, ANKMY1, ANKMY2, ANKRD12,
ANKRD13D, ANKRD17, ANKRD19P, ANKRD26, ANKRD28, ANKRD34A, ANKRD34B, ANKRD37, ANKRD42, ANKRD54, ANKRD6, ANKRD7, ANKS1B, ANKS6, ANO10, ANO2, ANO3, ANO4, ANO8, ANOS1, ANP32A, ANP32E, ANTXR1, ANTXR2, ANXA6,
AOPEP, AP1AR, AP1B1, AP1G1, AP1S1, AP1S2, AP1S3, AP2A2, AP2B1, AP2M1, AP3B2, AP3D1, AP3M2, AP3S1, AP3S2, AP4B1, AP4M1, AP4S1, AP5M1, AP5Z1, APAF1, APBA1, APBA2, APBA3, APBB1,
APBB2, APBB3, APC, APC2, APEX1, APH1A, APH1B, API5, APLN, APLNR, APLP1, APLP2, APOA1, APOA4, APOBEC3A, APOBEC3H, APOC3, APOD, APOE, APOH, APOL2, APOLD1, APOO, APP, APRG1,
APRT, APTX, AQP1, AQP11, AQP4, AQR, AR, ARAP1, ARAP2, ARAP3, ARCN1, AREG, AREL1, ARF1, ARF3, ARF4, ARF5, ARF6, ARFGAP1, ARFGAP2, ARFGEF1, ARFGEF2, ARFGEF3, ARFIP1, ARFRP1,
ARG2, ARHGAP17, ARHGAP19, ARHGAP20, ARHGAP21, ARHGAP22, ARHGAP23, ARHGAP24, ARHGAP26, ARHGAP28, ARHGAP29, ARHGAP31, ARHGAP32, ARHGAP33, ARHGAP35, ARHGAP36, ARHGAP39, ARHGAP44, ARHGAP5, ARHGDIA, ARHGDIB, ARHGDIG, ARHGEF10, ARHGEF10L, ARHGEF11,
ARHGEF12, ARHGEF15, ARHGEF17, ARHGEF18, ARHGEF2, ARHGEF25, ARHGEF26, ARHGEF28, ARHGEF3, ARHGEF33, ARHGEF4, ARHGEF6, ARHGEF7, ARHGEF9, ARID1A, ARID1B, ARID2, ARID3B, ARID4B, ARIH1, ARIH2, ARL1, ARL10, ARL13B, ARL16,
ARL17A, ARL17B, ARL2, ARL2BP, ARL3, ARL4A, ARL4C, ARL4D, ARL5A, ARL6IP4, ARL6IP5, ARL6IP6, ARL8A, ARL8B, ARMC3, ARMC6, ARMC9, ARMCX2, ARMCX3, ARMCX4, ARNT, ARNT2, ARPC2, ARPC3, ARPC5L,
ARPIN, ARPP19, ARPP21, ARRB1, ARRB2, ARRDC2, ARRDC3, ARSB, ARSF, ARSG, ARSK, ART4, ARTN, ARV1, ASAH1, ASAP1, ASAP2, ASAP3, ASB1, ASB12, ASB16, ASB3, ASB6, ASB7, ASB8,
ASB9, ASCC1, ASCL1, ASF1A, ASH1L, ASH2L, ASIC1, ASIC2, ASIC3, ASIC4, ASL, ASMT, ASMTL, ASPA, ASPDH, ASPH, ASPHD1, ASPHD2, ASPM, ASPSCR1, ASRGL1, ASTE1, ASTN1, ASTN2, ASXL1,
ASXL2, ASXL3, ATAD1, ATAD2, ATAD2B, ATAD3A, ATAD3B, ATAD3C, ATAT1, ATCAY, ATF1, ATF2, ATF3, ATF5, ATF7, ATF7IP, ATG101, ATG12, ATG13, ATG14, ATG16L1, ATG16L2, ATG2A, ATG3, ATG4B,
ATG4C, ATG5, ATG7, ATG9A, ATIC, ATL1, ATL2, ATL3, ATM, ATMIN, ATN1, ATOH8, ATP10A, ATP10B, ATP10D, ATP11A, ATP11B, ATP11C, ATP12A, ATP13A1, ATP13A2, ATP13A4, ATP1A1, ATP1A2, ATP1A3,
ATP1B2, ATP1B3, ATP2A2, ATP2B1, ATP2B2, ATP2B3, ATP2B4, ATP2C1, ATP2C2, ATP4A, ATP5F1A, ATP5F1B, ATP5F1D, ATP5F1E, ATP5MC1, ATP5MC3, ATP5ME, ATP5MG, ATP5PB, ATP5PD, ATP5PO, ATP6AP1, ATP6AP1L, ATP6AP2, ATP6V0A1,
ATP6V0A2, ATP6V0C, ATP6V0D1, ATP6V0E2, ATP6V1A, ATP6V1B2, ATP6V1C1, ATP6V1D, ATP6V1E1, ATP6V1E2, ATP6V1F, ATP6V1G2, ATP6V1H, ATP7B, ATP8A1, ATP8A2, ATP8B2, ATP8B4, ATP9A, ATP9B, ATPAF1, ATR, ATRAID, ATRIP, ATRN,
ATRNL1, ATRX, ATXN1, ATXN10, ATXN2L, ATXN3, ATXN7L3, AUP1, AURKC, AVIL, AVPI1, AVPR1B, AVPR2, AXIN2, AZIN1, B3GALNT2, B3GALT2, B3GALT4, B3GALT6, B3GAT1, B3GAT2, B3GAT3, B3GNT1, B3GNT4, B3GNT5,
B4GALNT1, B4GALNT4, B4GALT3, B4GALT5, B4GALT6, BAALC, BABAM1, BACC1, BACE1, BACH2, BAG3, BAG4, BAG5, BAGE3, BAHCC1, BAHD1, BAIAP2, BAIAP3, BAK1, BAMBI, BANF1, BANK1, BAP1, BARD1, BARHL1,
BASP1, BAX, BAZ2A, BAZ2B, BBOF1, BBOX1, BBS1, BBS10, BBS12, BBS7, BBS9, BCAM, BCAN, BCAS1, BCAS2, BCAS3, BCAT1, BCAT2, BCCIP, BCHE, BCKDHB, BCL11A, BCL2L10, BCL2L13, BCL2L2,
BCL7A, BCL7B, BCL7C, BCL9, BCL9L, BCLAF1, BCLAF3, BCO2, BCOR, BCORL1, BCR, BCS1L, BDH2, BDNF, BDP1, BECN1, BEGAIN, BEND6, BEND7, BEST1, BET1, BEX1, BEX5, BFSP2, BGN,
BICD1, BICD2, BID, BIN1, BIRC6, BIRC8, BKGD, BLCAP, BLMH, BLOC1S1, BLOC1S3, BLOC1S6, BLVRA, BLVRB, BMAL1, BMAL2, BMP1, BMP10, BMP2K, BMP7, BMP8B, BMPER, BMPR1B, BMPR2, BNIP2,
BNIP3, BNIP3L, BOC, BOD1L1, BOLA1, BOLA2, BOLA2B, BOLL, BOP1, BPIFB2, BPIFB3, BPIFB4, BPTF, BRAF, BRAP, BRCC3, BRD7, BRD8, BRD9, BRDT, BRF1, BRF2, BRI3, BRICD5, BRINP2,
BRINP3, BRIX1, BROX, BRPF1, BRPF3, BRSK1, BRSK2, BSCL2, BSN, BST1, BTBD1, BTBD10, BTBD2, BTBD3, BTBD7, BTBD9, BTD, BTN2A1, BTN2A2, BTN3A1, BTRC, BUB1B, BUB3, BUD13, BZW1,
C11orf68, C11orf87, C12orf57, C14orf119, C14orf132, C14orf180, C15orf61, C17orf67, C19orf12, C19orf47, C1D, C1GALT1C1, C1orf115, C1orf174, C1orf35, C1orf52, C1orf87, C1QB, C1QC, C1QTNF2, C1QTNF3, C1QTNF4, C1QTNF5, C1QTNF8, C1QTNF9,
C1QTNF9B, C2, C20orf141, C2CD2, C2CD2L, C2CD3, C2CD5, C2orf15, C3orf18, C4A, C4B, C5AR1, C5AR2, C6orf120, C6orf136, C6orf62, C9orf72, CA10, CA11, CA14, CA4, CA8, CAAP1, CAB39, CABIN1,
CABLES1, CABP1, CABP7, CABS1, CABYR, CACFD1, CACHD1, CACNA1A, CACNA1B, CACNA1C, CACNA1E, CACNA1G, CACNA1I, CACNA2D1, CACNA2D2, CACNA2D3, CACNB1, CACNB2, CACNB3, CACNB4, CACNG2, CACNG3, CACNG4, CACNG5, CACNG7,
CACNG8, CACYBP, CADM1, CADM2, CADM3, CADM4, CADPS, CADPS2, CALB1, CALB2, CALCB, CALCOCO1, CALCOCO2, CALCRL, CALD1, CALHM1, CALHM2, CALM1, CALM2, CALM3, CALN1, CALR, CALU, CALY, CAMK2A,
CAMK2B, CAMK2D, CAMK2G, CAMK2N2, CAMK4, CAMKK1, CAMKK2, CAMKMT, CAMKV, CAMLG, CAMSAP1, CAMSAP2, CAMSAP3, CAMTA1, CAMTA2, CAND1, CAND2, CANT1, CANX, CAP1, CAP2, CAPG, CAPN10, CAPN11, CAPN12,
CAPN15, CAPN2, CAPN5, CAPRIN2, CAPS, CAPS2, CAPZA2, CAPZB, CARD8, CARD9, CARHSP1, CARM1, CARNS1, CARS1, CARTPT, CASD1, CASK, CASKIN1, CASKIN2, CASP10, CASP14, CASP2, CASQ2, CASR, CAT,
CATIP, CATSPER2, CATSPER3, CAV1, CBARP, CBFA2T2, CBFA2T3, CBFB, CBLN1, CBLN2, CBLN4, CBR1, CBR3, CBS, CBX1, CBX3, CBX4, CBX5, CBY1, CC2D1A, CC2D1B, CC2D2A, CCAR1, CCAR2, CCBE1,
CCDC106, CCDC126, CCDC136, CCDC14, CCDC167, CCDC174, CCDC180, CCDC184, CCDC25, CCDC28B, CCDC3, CCDC30, CCDC40, CCDC6, CCDC62, CCDC66, CCDC77, CCDC78, CCDC8, CCDC80, CCDC88A, CCDC88B, CCDC89, CCDC92, CCKAR,
CCKBR, CCL1, CCL13, CCL15, CCL2, CCL3L1, CCL4L1, CCL4L2, CCL5, CCM2, CCNA1, CCNA2, CCNB1IP1, CCNB2, CCND1, CCNDBP1, CCNG1, CCNG2, CCNH, CCNI, CCNI2, CCNJ, CCNJL, CCNK, CCNL1,
CCNL2, CCNO, CCNT2, CCNY, CCP110, CCPG1, CCR7, CCRL2, CCS, CCSAP, CCSER2, CCT2, CCT3, CCT4, CCT5, CCT6A, CCT7, CCT8, CCT8L2, CCZ1, CCZ1B, CD14, CD164, CD200, CD226,
CD248, CD2BP2, CD320, CD4, CD44, CD47, CD55, CD80, CD81, CD83, CD84, CD86, CD99, CD99L2, CDADC1, CDC14A, CDC16, CDC23, CDC25B, CDC26, CDC34, CDC40, CDC42, CDC42BPA, CDC42EP2,
CDC42EP3, CDC42EP4, CDC42SE2, CDC45, CDC5L, CDC6, CDCA3, CDCP2, CDH1, CDH11, CDH12, CDH13, CDH17, CDH18, CDH2, CDH22, CDH23, CDH3, CDH4, CDH5, CDH6, CDH8, CDHR1, CDIP1, CDK10,
CDK12, CDK13, CDK14, CDK15, CDK16, CDK17, CDK18, CDK19, CDK5, CDK5R1, CDK5R2, CDK5RAP1, CDK5RAP2, CDK5RAP3, CDK6, CDKL1, CDKL2, CDKN2C, CDKN3, CDO1, CDON, CDR2, CDS2, CDT1, CEBPD,
CEBPE, CECR2, CELA1, CELF1, CELF2, CELF3, CELF4, CELF5, CELF6, CELSR2, CELSR3, CEMIP, CEMP1, CEND1, CENPK, CENPM, CENPN, CENPT, CENPU, CEP104, CEP120, CEP131, CEP135, CEP152, CEP162,
CEP164, CEP170, CEP170B, CEP19, CEP290, CEP295, CEP44, CEP68, CEP72, CEP76, CEP83, CEP85, CEP89, CEP95, CERCAM, CERK, CERKL, CERS1, CES1, CES2, CES4A, CES5A, CETN2, CFAP20, CFAP263,
CFAP418, CFAP47, CFAP52, CFAP65, CFAP95, CFC1, CFC1B, CFDP1, CFH, CFI, CFL1, CFLAR, CGA, CGB3, CGB5, CGB7, CGB8, CGN, CGNL1, CGREF1, CGRRF1, CHAD, CHADL, CHAF1A, CHAMP1,
CHAT, CHCHD10, CHCHD2, CHCHD7, CHD1, CHD1L, CHD5, CHD6, CHD7, CHD8, CHD9, CHEK1, CHGA, CHGB, CHI3L1, CHI3L2, CHIC1, CHIC2, CHID1, CHKB, CHL1, CHM, CHML, CHMP2B, CHMP3,
CHMP4A, CHMP4B, CHMP5, CHN1, CHN2, CHODL, CHORDC1, CHP2, CHPF, CHPF2, CHPT1, CHRDL1, CHRFAM7A, CHRM1, CHRM2, CHRM3, CHRM4, CHRM5, CHRNA2, CHRNA3, CHRNA4, CHRNA6, CHRNA7, CHRNB2, CHRNB3,
CHST1, CHST10, CHST11, CHST12, CHST15, CHST2, CHST3, CHST4, CHST5, CHST7, CHST8, CHSY1, CHTF18, CHTOP, CHURC1, CIAPIN1, CIART, CIB1, CIB2, CIC, CIDEA, CIDEC, CILP2, CINP, CIPC,
CIRBP, CISD1, CISD3, CIT, CITED1, CIZ1, CKAP5, CKB, CKM, CKMT1A, CKMT1B, CKMT2, CKS1B, CLASP1, CLASP2, CLCA2, CLCA4, CLCC1, CLCN4, CLCN6, CLCN7, CLDN11, CLDN12, CLDN17, CLDN2,
CLDN4, CLDN5, CLDN9, CLDND1, CLEC10A, CLEC14A, CLEC18A, CLEC18B, CLEC1A, CLEC4M, CLECL1, CLIC3, CLIC6, CLIP2, CLIP3, CLK1, CLMN, CLN3, CLN5, CLNK, CLNS1A, CLOCK, CLP1, CLPTM1, CLPX,
CLSTN1, CLSTN2, CLSTN3, CLTA, CLTCL1, CLU, CLUH, CLUL1, CLVS1, CLVS2, CLXN, CLYBL, CMC4, CMIP, CMPK1, CMSS1, CMTM3, CMTM5, CMTM8, CMTR1, CNBP, CNDP1, CNDP2, CNEP1R1, CNGA4,
CNIH4, CNKSR2, CNKSR3, CNN1, CNN3, CNNM1, CNNM3, CNNM4, CNOT1, CNOT11, CNOT3, CNOT6, CNOT8, CNP, CNPY3, CNPY4, CNR1, CNR2, CNST, CNTF, CNTFR, CNTN1, CNTN2, CNTN3, CNTN5,
CNTN6, CNTNAP2, CNTNAP3, CNTNAP3B, CNTNAP4, CNTNAP5, CNTROB, COA4, COA8, COBL, COBLL1, COG1, COG3, COG4, COG5, COG6, COG7, COIL, COL1A1, COL20A1, COL21A1, COL22A1, COL23A1, COL24A1, COL27A1,
COL4A1, COL5A2, COL6A1, COL9A1, COL9A2, COLEC12, COLGALT2, COMMD1, COMMD5, COMMD6, COMMD7, COMT, COMTD1, COPB1, COPE, COPG1, COPG2, COPS2, COPS3, COPS4, COPS5, COPS8, COPZ1, COQ10A, COQ10B,
COQ3, COQ5, COQ6, COQ7, CORO1A, CORO1B, CORO2B, CORO7, CORT, COTL1, COX10, COX11, COX14, COX16, COX17, COX18, COX20, COX4I1, COX5A, COX6A1, COX6A2, COX6B1, COX6C, COX7A2, COX7B2,
CP, CPA2, CPA5, CPA6, CPAMD8, CPD, CPE, CPEB1, CPEB3, CPEB4, CPED1, CPLANE1, CPLX1, CPLX2, CPLX3, CPLX4, CPNE1, CPNE2, CPNE3, CPNE4, CPNE5, CPNE6, CPNE7, CPNE8, CPNE9,
CPOX, CPS1, CPSF2, CPSF3, CPSF7, CPT1C, CPXM1, CPXM2, CRABP1, CRABP2, CRACR2A, CRADD, CRAMP1, CRB1, CRB2, CRBN, CRCP, CREB3, CREB3L2, CREB3L3, CREBBP, CREBL2, CREBZF, CREG2, CRELD1,
CRELD2, CREM, CRH, CRHBP, CRHR1, CRHR2, CRIM1, CRIPT, CRMP1, CROCC, CROT, CRTAC1, CRTAP, CRTC1, CRTC2, CRTC3, CRY1, CRY2, CRYBG3, CRYL1, CRYM, CRYZ, CRYZL1, CS, CSAD,
CSDC2, CSDE1, CSE1L, CSF1R, CSGALNACT1, CSK, CSMD1, CSMD2, CSMD3, CSN3, CSNK1A1, CSNK1D, CSNK1G1, CSNK1G3, CSNK2B, CSPG5, CSPP1, CSRNP2, CSRNP3, CSRP1, CST3, CST9L, CSTF2T, CSTPP1, CTBP1,
CTBS, CTC1, CTCF, CTDNEP1, CTDSPL, CTDSPL2, CTF1, CTIF, CTNNA1, CTNNA2, CTNNAL1, CTNNB1, CTNNBIP1, CTNND1, CTNND2, CTPS2, CTSA, CTSB, CTSC, CTSE, CTSF, CTSV, CTTNBP2NL, CTU1, CTU2,
CTXN1, CTXN2, CTXN3, CUEDC2, CUL2, CUL3, CUL4B, CUL9, CUX1, CUX2, CUZD1, CWC15, CWC22, CWF19L1, CX3CL1, CX3CR1, CXCL11, CXCL12, CXCR2, CXCR3, CXCR4, CYB561, CYB561A3, CYB561D1, CYB5D1,
CYB5D2, CYB5R5, CYBA, CYBB, CYBC1, CYBRD1, CYC1, CYCS, CYFIP2, CYGB, CYLD, CYP11A1, CYP17A1, CYP1A1, CYP26B1, CYP27A1, CYP2E1, CYP2G1P, CYP2J2, CYP2U1, CYP46A1, CYP4F11, CYP4X1, CYP51A1, CYP7B1,
CYSTM1, CYTH1, CYTH2, CYTH3, CYTH4, CYYR1, CZIB, D2HGDH, DAAM1, DAAM2, DAB1, DAB2IP, DACH2, DAD1, DAG1, DAGLA, DALRD3, DAND5, DAO, DAOA, DAPK1, DAPK3, DAPL1, DAZAP2, DBF4,
DBH, DBI, DBN1, DBNDD1, DBNDD2, DBNL, DBP, DBR1, DCAF11, DCAF12, DCAF13, DCAF17, DCAF4, DCAF5, DCAF8, DCAKD, DCBLD1, DCD, DCDC1, DCDC2, DCHS1, DCHS2, DCLK1, DCLK2, DCLK3,
DCLRE1B, DCTN1, DCTN2, DCTN3, DCTN4, DCTN6, DCUN1D1, DCUN1D4, DCX, DDAH1, DDAH2, DDB1, DDB2, DDHD1, DDHD2, DDIT4, DDIT4L, DDN, DDO, DDOST, DDR1, DDRGK1, DDT, DDTL, DDX1,
DDX10, DDX17, DDX19A, DDX19B, DDX23, DDX25, DDX27, DDX28, DDX3X, DDX3Y, DDX41, DDX46, DDX47, DDX5, DDX51, DDX56, DDX59, DDX60, DEAF1, DECR1, DEDD2, DEFA6, DEFB4A, DEK, DENND1A,
DENND1B, DENND2A, DENND3, DENND4A, DENND4B, DENND5A, DENND5B, DEPDC4, DEPDC5, DEPP1, DEPTOR, DERL2, DESI1, DFFB, DGAT1, DGCR2, DGCR6, DGCR6L, DGCR8, DGKA, DGKB, DGKD, DGKG, DGKH, DGKZ,
DGLUCY, DGUOK, DHCR24, DHCR7, DHFR2, DHH, DHPS, DHRS1, DHRS11, DHRS9, DHRSX, DHTKD1, DHX16, DHX29, DHX30, DHX32, DHX33, DHX35, DHX36, DHX37, DHX38, DHX40, DHX57, DHX9, DIAPH1,
DICER1, DIDO1, DIMT1, DIP2B, DIP2C, DIPK2A, DIRAS1, DIRAS2, DIS3, DIS3L, DIS3L2, DISC1, DISP2, DIXDC1, DKK1, DKK2, DKK3, DLC1, DLD, DLG1, DLG2, DLG3, DLG4, DLG5, DLGAP1,
DLGAP2, DLGAP3, DLGAP4, DLK2, DLL3, DLL4, DLST, DLX1, DLX2, DLX5, DMAC2L, DMAP1, DMBT1, DMD, DMPK, DMRT1, DMRTC2, DMTF1, DMTN, DMXL2, DNAAF1, DNAAF19, DNAAF3, DNAAF4, DNAAF5,
DNAH1, DNAH10, DNAH2, DNAH5, DNAH6, DNAH7, DNAH9, DNAI2, DNAJA1, DNAJA2, DNAJA3, DNAJA4, DNAJB1, DNAJB11, DNAJB14, DNAJB2, DNAJB5, DNAJB7, DNAJB9, DNAJC1, DNAJC10, DNAJC11, DNAJC13, DNAJC14, DNAJC15,
DNAJC16, DNAJC17, DNAJC19, DNAJC21, DNAJC22, DNAJC24, DNAJC27, DNAJC4, DNAJC5, DNAJC6, DNAJC9, DNALI1, DNASE2, DND1, DNER, DNLZ, DNM1, DNM1L, DNM2, DNM3, DNMBP, DNMT3B, DNTTIP2, DOC2A, DOCK10,
DOCK11, DOCK3, DOCK4, DOCK5, DOCK6, DOCK7, DOCK8, DOCK9, DOK1, DOK2, DOK5, DOK7, DOLK, DOLPP1, DOP1A, DOP1B, DOT1L, DPCD, DPF1, DPF3, DPH1, DPH5, DPH6, DPH7, DPM1,
DPM2, DPP10, DPP6, DPP7, DPP9, DPPA2, DPT, DPY19L1, DPY19L3, DPYSL2, DPYSL3, DPYSL4, DPYSL5, DRAM2, DRAXIN, DRC1, DRC8, DRD1, DRD2, DRD3, DRD4, DRD5, DROSHA, DRP2, DSCAM,
DSCAML1, DSCC1, DSEL, DST, DSTN, DSTYK, DTD1, DTHD1, DTNA, DTNB, DTNBP1, DTX1, DTX2, DTX3, DTX4, DTYMK, DUOXA1, DUS1L, DUS4L, DUSP1, DUSP10, DUSP11, DUSP15, DUSP16, DUSP18,
DUSP22, DUSP26, DUSP7, DUSP8, DUT, DVL1, DVL3, DXO, DYM, DYNC1H1, DYNC1I1, DYNC1I2, DYNC1LI1, DYNC2H1, DYNC2LI1, DYNLL1, DYNLRB1, DYNLT1, DYNLT3, DYRK1A, DYRK2, DYRK3, DYRK4, DZANK1, DZIP1,
DZIP1L, DZIP3, E2F2, E2F6, EAF1, EAPP, EARS2, EBAG9, EBF2, EBF4, EBPL, ECD, ECE1, ECE2, ECEL1, ECH1, ECHDC1, ECHDC2, ECHS1, ECI2, ECRG4, ECT2L, EDA2R, EDEM3, EDIL3,
EDNRA, EDNRB, EEA1, EED, EEF1A2, EEF1B2, EEF1D, EEF1E1, EEF2, EEF2K, EEPD1, EFCAB11, EFCAB12, EFCAB14, EFCAB3, EFCAB5, EFCAB6, EFCAB7, EFCC1, EFEMP2, EFHC1, EFHD2, EFL1, EFNA2, EFNA3,
EFNA5, EFNB1, EFNB2, EFNB3, EFS, EFTUD2, EGFL6, EGFL7, EGFL8, EGFLAM, EGLN1, EGLN2, EGLN3, EGR2, EGR3, EHBP1, EHD1, EHD2, EHD3, EHD4, EHHADH, EHMT1, EIF1, EIF1AX, EIF1B,
EIF2A, EIF2AK1, EIF2AK2, EIF2AK3, EIF2AK4, EIF2B1, EIF2B2, EIF2B5, EIF3B, EIF3C, EIF3CL, EIF3D, EIF3E, EIF3F, EMSY, ERG28, FAAP100, FAAP20, FAM194C, FAM241A, FLACC1, FMC1, FSAF1, GATD3, GCNA,
GET3, GPRASP3, GRK3, GSDME, HIKESHI, HPF1, IFT38, INTS11, IRX2-DT, JAML, KASH5, KNL1, KYAT1, LINC02210, LMTK1, LTAP1, MACIR, MAPDA, MIA2, MICOS13, MIR9-1HG, MISO1, MTRES1, MTRFR, NAXD,
NAXE, NCBP3, ODAD2, ODR4, PAXX, RADX, RIGI, RLIG1, RMP64, RPP38-DT, RTRAF, S1PR3, SLC19A4P, SLF1, SMIM29, SNHG28, SPMIP6, SPOUT1, STUM, SVBP, TEKTL1, TLE5, TMEM266, TMEM268, TMEM273,
TSBP1, TSPOAP1, TWNK, UQCC6, UTP4, VMA22, VPS26C, VPS50, VSIR, WHRN, YWHAH-AS1, ZFTRAF1, ZNF22-AS1, ZNG1A, ZNG1B

Gene set: central nervous system
The central nervous system is that part of the nervous system that consists of the brain and spinal cord. The central nervous system (CNS) is one of the two major divisions of the nervous system. The other is the peripheral nervous system (PNS) which is outside the brain and spinal cord. (BRENDA Tissue and Enzyme Source Ontology, BTO_0000227)
